# positive regulation of cholesterol biosynthetic process

Organism: Canis lupus familiaris
Source: Gene Ontology annotations
Aspect: biological process
Evidence codes: IBA biological aspect of ancestor; IEA electronic annotation; ISS sequence or structural similarity

Any process that activates or increases the frequency, rate or extent of the chemical reactions and pathways resulting in the formation of cholesterol.

Genes annotated directly (2):
- FGF1 (fibroblast growth factor 1): involved in, IEA; ISS
- SCAP (SREBF chaperone): involved in, IBA; IEA

Genes annotated directly: involved in, IEA (6):
- ABCG4 (ATP binding cassette subfamily G member 4)
- GNAI1 (G protein subunit alpha i1)
- MAPK1 (mitogen-activated protein kinase 1)
- MBTPS2 (membrane bound transcription factor peptidase, site 2)
- PAQR3 (progestin and adipoQ receptor family member 3)
- PRKACA (protein kinase cAMP-activated catalytic subunit alpha)

Identifier: GO:0045542
Synonyms: positive regulation of cholesterol anabolism; positive regulation of cholesterol biosynthesis; positive regulation of cholesterol formation; positive regulation of cholesterol synthesis; up regulation of cholesterol biosynthetic process; up-regulation of cholesterol biosynthetic process
Parent terms: is a regulation of cholesterol biosynthetic process; is a positive regulation of cholesterol metabolic process; is a positive regulation of sterol biosynthetic process; is a positive regulation of alcohol biosynthetic process
Regulates: positively regulates cholesterol biosynthetic process
